# telencephalon

Organism: Danio rerio
Source: ZFIN single-gene phenotypes, by affected structure or process
Aspect: zebrafish anatomy

The anterior and dorsal forebrain neuromere. In ray-finned fishes and most pronounced in teleosts the roof plate of the embryonic telencephalon extends laterally with the effect that the paired alar plates forming the hemispheric walls roll out lateroventrally in a process called eversion. This is unlike the development in other vertebrate groups. From Neuroanatomy of the Zebrafish Brain.

Genes whose perturbation gives this phenotype (118):
- vwc2 (von Willebrand factor C domain containing 2): (increased amount) WT + MO1-vwc2 ZDB-PUB-170428-4
- coasy (Coenzyme A synthase): (decreased distribution) AB + MO1-coasy ZDB-PUB-161129-5
- caprin2 (caprin family member 2): (increased size) TU + MO2-caprin2 ZDB-PUB-080908-2; (increased size) TU + MO1-caprin2 ZDB-PUB-080908-2
- rps4x (ribosomal protein S4 X-linked): (hypoplastic) AB + MO1-rps4x ZDB-PUB-061229-22; (decreased size) AB + MO1-rps4x ZDB-PUB-061229-22
- syngap1b (synaptic Ras GTPase activating protein 1b): (increased size) syngap1b<tup1a/tup1a> (NHGRI-1) ZDB-PUB-201218-6
- ankle2 (ankyrin repeat and LEM domain containing 2): (has fewer parts of type neuron) ankle2<oi5/oi5> (AB) ZDB-PUB-220809-14; (decreased size) ankle2<oi5/oi5> (AB) ZDB-PUB-220809-14
- wnt8a (wingless-type MMTV integration site family, member 8a): (increased size) WT + MO1-wnt8a + MO2-wnt8a ZDB-PUB-041115-3; (increased size) TU + MO1-wnt8a + MO2-wnt8a ZDB-PUB-080326-27; (increased size) TU + MO1-wnt8a + MO2-wnt8a ZDB-PUB-110207-18; 1 more
- rerea (arginine-glutamic acid dipeptide (RE) repeats a): (wholly dorsalized) rerea<tb210/tb210> ZDB-PUB-070629-17
- guw: (mislocalised anteriorly) guw<m585/m585> (AB) ZDB-PUB-970210-18
- dhcr7 (7-dehydrocholesterol reductase): (decreased area) dhcr7<oi14/oi14> ZDB-PUB-240417-4; (lysosome increased amount) dhcr7<oi14/oi14> ZDB-PUB-240417-4; (myelination decreased process quality) dhcr7<oi14/oi14> ZDB-PUB-240417-4; 2 more
- nos1 (nitric oxide synthase 1 (neuronal)): ((3,4-dihydroxyphenyl)acetic acid decreased amount) nos1<sh336/sh336> ZDB-PUB-170928-4
- setd5 (SET domain containing 5): (increased length) setd5<zf3885/+> ZDB-PUB-230109-11
- ednraa (endothelin receptor type Aa): (serotonin increased amount) ednraa<tj262/tj262> (AB) ZDB-PUB-190301-5
- lrrtm4l1 (leucine rich repeat transmembrane neuronal 4 like 1): (adenosine decreased amount) lrrtm4l1<sa21708/sa21708> ZDB-PUB-250405-4; (homovanillic acid increased amount) lrrtm4l1<sa21708/sa21708> ZDB-PUB-250405-4; (methyl vanillate decreased amount) lrrtm4l1<sa21708/sa21708> ZDB-PUB-250405-4
- tert (telomerase reverse transcriptase): (telomerase activity decreased magnitude) tert<hu3430/hu3430> ZDB-PUB-200304-19
- pcgf1 (polycomb group ring finger 1): (decreased size) WT + MO1-pcgf1 ZDB-PUB-210213-15; (malformed) WT + MO1-pcgf1 ZDB-PUB-210213-15
- nr2f1b (nuclear receptor subfamily 2, group F, member 1b): (anterior side increased amount) nr2f1b<sud22/sud22> ZDB-PUB-240124-11; (anterior side increased distribution) nr2f1b<sud22/sud22> ZDB-PUB-240124-11
- unm_t30222: (increased size) unm_t30222<t30222> (TU) ZDB-PUB-060606-1
- slc1a2b (solute carrier family 1 member 2b): (extracellular space increased amount) slc1a2b<zh7/zh7>; cu3313Tg ZDB-PUB-211101-7; (glutamate(1-) increased amount) slc1a2b<zh7/zh7>; cu3313Tg ZDB-PUB-211101-7; (neuronal action potential increased process quality) slc1a2b<zh7/zh7>; cu3313Tg ZDB-PUB-211101-7
- gmfb (glia maturation factor, beta): (absent) gmfb<zf2158/zf2158> ZDB-PUB-180418-43
- gabra1 (gamma-aminobutyric acid type A receptor subunit alpha1): (has fewer parts of type telencephalon inhibitory synapse) gabra1<udm103/udm103>; ot1Tg ZDB-PUB-181017-15; (has fewer parts of type telencephalon inhibitory synapse) gabra1<udm103/udm103> ZDB-PUB-181017-15; (GABAergic neuron decreased distribution) gabra1<udm103/udm103> ZDB-PUB-181017-15; 1 more
- tcf7l1a (transcription factor 7 like 1a): (morphology) WT + MO1-tcf7l1a ZDB-PUB-200724-27; (aplastic) WT + MO1-tcf7l1a ZDB-PUB-030319-1; (aplastic) WT + MO1-tcf7l1a ZDB-PUB-020115-2
- cep290 (centrosomal protein 290): (morphology) cep290<sa1383/sa1383> ZDB-PUB-220614-4
- jun (Jun proto-oncogene, AP-1 transcription factor subunit): (increased size) TU + MO2-jun ZDB-PUB-080326-27
- znf536 (zinc finger protein 536): (decreased distribution) znf536<ck109a/ck109a> ZDB-PUB-240209-9
- apela (apelin receptor early endogenous ligand): (determination of left/right asymmetry in nervous system decreased process quality) AB + MO1-apela ZDB-PUB-190622-4; (lateral side mislocalised) AB + MO1-apela ZDB-PUB-190622-4
- tp53 (tumor protein p53): (absent) tp53<zdf1/zdf1>; sqPJR1Tg ZDB-PUB-210207-2; (decreased amount) tp53<zdf1/zdf1>; sqPJR1Tg ZDB-PUB-210207-2; (increased amount) tp53<zdf1/zdf1>; sqPJR1Tg ZDB-PUB-210207-2
- notch3 (notch receptor 3): (blood vessel dilated) notch3<st51/st51> ZDB-PUB-130708-28; (blood vessel dilated) notch3<zm197263Tg/zm197263Tg> ZDB-PUB-130708-28; (blood vessel prominent) notch3<zm197263Tg/zm197263Tg> ZDB-PUB-130708-28; 3 more
- mlc1 (modulator of VRAC current 1): (increased size) mlc1<fh328/fh328> ZDB-PUB-191123-3; (lesioned) mlc1<fh328/fh328> ZDB-PUB-191123-3; (physical object quality) mlc1<fh328/fh328> ZDB-PUB-140516-9
- tsc2 (TSC complex subunit 2): (neuronal cell body increased size) tsc2<vu242/vu242> ZDB-PUB-200115-3; (has extra parts of type white matter neuronal cell body) tsc2<vu242/vu242> ZDB-PUB-200115-3; (increased size) tsc2<vu242/vu242> ZDB-PUB-200115-3; 3 more
- rpl28 (ribosomal protein L28): (deformed) AB + MO1-rpl28 ZDB-PUB-061229-22
- appl1 (adaptor protein, phosphotyrosine interacting with PH domain and leucine zipper 1): (apoptotic) WT + MO1-appl1 ZDB-PUB-080506-13
- tprkb (Tp53rk binding protein): (apoptotic) tprkb<cl601/cl601> ZDB-PUB-170815-7; (apoptotic process increased occurrence) tprkb<cl601/cl601> ZDB-PUB-170815-7; (morphology) tprkb<cl601/cl601> ZDB-PUB-170815-7; 1 more
- med12 (mediator complex subunit 12): (lacks parts or has fewer parts of type dopaminergic neuron) med12<m807/m807> ZDB-PUB-990416-2
- rpl35a (ribosomal protein L35a): (hypoplastic) AB + MO1-rpl35a ZDB-PUB-061229-22
- atoh7 (atonal bHLH transcription factor 7): (increased size) atoh7<th241/th241> ZDB-PUB-241121-9
- dkk1b (dickkopf WNT signaling pathway inhibitor 1b): (decreased size) WT + MO2-dkk1b ZDB-PUB-070303-33; (decreased size) WT + MO3-dkk1b ZDB-PUB-070303-33
- zdhhc16a (zDHHC palmitoyltransferase 16a): (decreased amount) AB + MO1-zdhhc16a ZDB-PUB-151216-3; (decreased distribution) AB + MO1-zdhhc16a ZDB-PUB-151216-3; (neuron decreased amount) AB + MO1-zdhhc16a ZDB-PUB-151216-3; 4 more
- slc7a6os (solute carrier family 7 member 6 opposite strand): (decreased amount) AB + MO1-slc7a6os ZDB-PUB-150325-2
- rps3 (ribosomal protein S3): (hypoplastic) AB + MO1-rps3 ZDB-PUB-061229-22
- nog1 (noggin 1): (protruding) WT + MO1-nog1 ZDB-PUB-080212-1; (protruding) WT + MO2-nog1 ZDB-PUB-080212-1
- hepacama (hepatic and glial cell adhesion molecule a): (increased size) hepacama<bcn1/bcn1> ZDB-PUB-191123-3
- fgf22 (fibroblast growth factor 22): (decreased amount) WT + MO1-fgf22 ZDB-PUB-231003-57
- fgfr2 (fibroblast growth factor receptor 2): (decreased amount) WT + MO6-fgfr2 ZDB-PUB-231003-57
- nr2f1a (nuclear receptor subfamily 2, group F, member 1a): (apoptotic process increased frequency) nr2f1a<sud21/sud21> ZDB-PUB-240124-11; (anterior side decreased amount) nr2f1a<sud21/sud21> ZDB-PUB-240124-11; (anterior side increased amount) nr2f1a<sud21/sud21> ZDB-PUB-240124-11; 3 more
- ap1g1 (adaptor related protein complex 1 subunit gamma 1): (decreased amount) WT + MO2-ap1g1 ZDB-PUB-170405-7
- mib1 (MIB E3 ubiquitin protein ligase 1): (decreased amount) mib1<hi904Tg/hi904Tg> ZDB-PUB-101018-27; (increased amount) mib1<hi904Tg/hi904Tg> ZDB-PUB-101018-27; (increased amount) mib1<ta52b/ta52b> ZDB-PUB-170317-1; 4 more
- kmt5aa (lysine methyltransferase 5Aa): (increased size) TU + MO1-kmt5aa ZDB-PUB-110207-18
- rplp2b (ribosomal protein, large P2b): (hypoplastic) AB + MO1-rplp2b ZDB-PUB-061229-22
- aplnra (apelin receptor a): (lateral side mislocalised) AB + MO1-aplnra ZDB-PUB-190622-4
- pla2g6 (phospholipase A2, group VI (cytosolic, calcium-independent)): (has fewer parts of type dopaminergic neuron) TL + MO1-pla2g6 + MO4-tp53 ZDB-PUB-180119-5
- rps15a (ribosomal protein S15a): (deformed) AB + MO1-rps15a ZDB-PUB-061229-22; (decreased size) AB + MO1-rps15a ZDB-PUB-061229-22
- rax (retina and anterior neural fold homeobox): (mislocalised) rx3<w29/w29> ZDB-PUB-160619-3
- fmr1 (fragile X messenger ribonucleoprotein 1): (detection of mechanical stimulus involved in sensory perception of sound decreased efficacy) fmr1<hu2787/hu2787>; jf7Tg/jf7Tg ZDB-PUB-201002-82
- crhr1 (corticotropin releasing hormone receptor 1): (decreased amount) crhr1<ca403/ca403> (TL) ZDB-PUB-250217-1
- trappc11 (trafficking protein particle complex subunit 11): (decreased amount) AB + MO1-trappc11 ZDB-PUB-230226-32
- slc35b2 (solute carrier family 35 member B2): (anterior-most region truncated) slc35b2<to216z/to216z> ZDB-PUB-970210-36; (decreased size) slc35b2<to216z/to216z> ZDB-PUB-970210-36
- gsx2 (GS homeobox 2): (decreased amount) gsx2<y691/y691> ZDB-PUB-221004-5; (decreased amount) gsx2<y691/+>; gsx2<y692/+> ZDB-PUB-221004-5
- cygb1 (cytoglobin 1): (cell death increased process quality) cygb1<sud20/sud20> (RW) ZDB-PUB-201229-21
- dact1 (dishevelled binding antagonist of beta catenin 1): (increased size) WT + MO1-dact1 ZDB-PUB-041115-3
- cnnm2b (cyclin and CBS domain divalent metal cation transport mediator 2b): (hydrocephalic) TL + MO1-cnnm2b ZDB-PUB-140513-217
- dlx5a (distal-less homeobox 5a): (increased amount) dlx5a<ot502/ot502> ZDB-PUB-210723-6
- slbp (stem-loop histone mRNA binding protein): (decreased amount) slbp<ty77e/ty77e>; sb1Tg ZDB-PUB-190130-16; (axon decreased amount) slbp<ty77e/ty77e>; b1205Tg ZDB-PUB-190130-16; (decreased amount) slbp<ty77e/ty77e>; b1205Tg ZDB-PUB-190130-16; 2 more
- gdnfa (glial cell derived neurotrophic factor a): (decreased amount) gdnfa<ot218/ot218>; ot80Tg (AB) ZDB-PUB-200626-10; (decreased distribution) gdnfa<ot218/ot218>; ot80Tg (AB) ZDB-PUB-200626-10
- cdk10 (cyclin dependent kinase 10): (neuron decreased amount) as8Tg + MO1-cdk10 + MO4-tp53 ZDB-PUB-130816-36; (disorganized) as8Tg + MO1-cdk10 + MO4-tp53 ZDB-PUB-130816-36
- rpl38 (ribosomal protein L38): (deformed) AB + MO1-rpl38 ZDB-PUB-061229-22
- rps8a (ribosomal protein S8a): (morphology) AB + MO1-rps8a ZDB-PUB-061229-22
- ids (iduronate 2-sulfatase): (increased amount) WT + MO1-ids ZDB-PUB-190223-15
- fezf2 (FEZ family zinc finger 2): (lacks parts or has fewer parts of type dopaminergic neuron) fezf2<m808/m808> ZDB-PUB-990416-2; (decreased size) fezf2<m808/m808> ZDB-PUB-141018-8
- rps3a (ribosomal protein S3A): (hypoplastic) AB + MO1-rps3a ZDB-PUB-061229-22
- sox19b (SRY-box transcription factor 19b): (decreased size) WT + MO7-sox19b ZDB-PUB-191218-2; (decreased size) WT + MO6-sox19b ZDB-PUB-191218-2
- exoc7 (exocyst complex component 7): (decreased amount) exoc7<mh111/mh111> ZDB-PUB-200229-4; (apoptotic process increased occurrence) exoc7<mh111/mh111> ZDB-PUB-200229-4
- dlx1a (distal-less homeobox 1a): (decreased amount) dlx1a<ot500/ot500> ZDB-PUB-210723-6
- vrk1 (VRK serine/threonine kinase 1): (heterochromatin formation increased process quality) vrk1<zf4093/zf4093> (AB) ZDB-PUB-230712-36; (neuron decreased amount) vrk1<zf4093/zf4093> (AB) ZDB-PUB-230712-36
- dyrk1aa (dual-specificity tyrosine-(Y)-phosphorylation regulated kinase 1A, a): (decreased size) dyrk1aa<krb1/krb1> ZDB-PUB-171013-11
- syn3 (synapsin III): (decreased amount) nl1Tg + MO1-syn3 (AB) ZDB-PUB-221212-1; (decreased amount) AB + MO1-syn3 ZDB-PUB-221212-1; (ventral region decreased distribution) nl1Tg + MO1-syn3 (AB) ZDB-PUB-221212-1; 1 more
- nanog (nanog homeobox): (morphology) WT + MO1-nanog ZDB-PUB-200724-27
- sspo (SCO-spondin): (increased amount) sspo<dmh4/+>; gl23Tg; ump5Tg ZDB-PUB-200511-1
- peli1b (pellino E3 ubiquitin protein ligase 1b): (decreased size) WT + MO1-peli1b ZDB-PUB-190205-11
- ift54 (intraflagellar transport 54): (regulation of neuronal action potential decreased process quality) traf3ip1<tp49d/tp49d>; jf7Tg ZDB-PUB-240613-8; (9+0 non-motile cilium absent) traf3ip1<tp49d/tp49d> ZDB-PUB-240613-8; (motile cilium absent) traf3ip1<tp49d/tp49d> ZDB-PUB-240613-8; 3 more
- exosc5 (exosome component 5): (decreased size) EKW + CRISPR1-exosc5 ZDB-PUB-200805-1
- pcgf5a (polycomb group ring finger 5a): (decreased distribution) WT + MO1-pcgf5a ZDB-PUB-240327-8
- id1 (inhibitor of DNA binding 1, HLH protein): (increased amount) id1<ka706/ka706> ZDB-PUB-211025-55; (neuronal stem cell proliferative) id1<ka706/ka706> ZDB-PUB-211025-55
- bsx (brain specific homeobox): (increased amount) bsx<m1376/m1376> ZDB-PUB-200626-3; (absent) bsx<m1376/m1376> ZDB-PUB-200626-3
- axin1 (axin 1): (aplastic) axin1<tm213/tm213> ZDB-PUB-130911-9; (decreased amount) axin1<tm213/tm213> (AB) ZDB-PUB-120909-9; (decreased size) AB + MO2-axin1 ZDB-PUB-120909-9; 4 more
- chd5 (chromodomain helicase DNA binding protein 5): (decreased amount) WT + MO2-chd5 ZDB-PUB-150621-4; (increased amount) WT + MO2-chd5 ZDB-PUB-150621-4
- nde1 (nudE neurodevelopment protein 1): (apoptotic process increased process quality) nde1<zf3784/zf3784> (TU) ZDB-PUB-220305-9
- mia2 (MIA SH3 domain ER export factor 2): (increased amount) mia2<mw91/mw91>; mil1Tg ZDB-PUB-210114-16
- hrh3 (histamine receptor H3): (calcium ion transport into cytosol increased occurrence) hrh3<uol1/uol1>; jf4Tg ZDB-PUB-200804-2; ((5-hydroxyindol-3-yl)acetic acid decreased amount) hrh3<uol1/uol1> ZDB-PUB-200804-2
- ppm1e (protein phosphatase, Mg2+/Mn2+ dependent, 1E): (apoptotic) WT + MO1-ppm1e ZDB-PUB-061229-2
- gnl3 (G protein nucleolar 3): (decreased size) gnl3<hu3259/hu3259> ZDB-PUB-110524-17
- tdgf1 (teratocarcinoma-derived growth factor 1): (aplastic) tdgf1<tz257/tz257> ZDB-PUB-970210-12
- dlx2a (distal-less homeobox 2a): (decreased amount) dlx2a<ot501/ot501> ZDB-PUB-210723-6
- lzic (leucine zipper and CTNNBIP1 domain containing): (degenerate) WIK/AB + MO2-lzic ZDB-PUB-050607-10; (degenerate) WIK/AB + MO1-lzic ZDB-PUB-050607-10
- gnl2 (G protein nucleolar 2): (decreased size) gnl2<bw41c/bw41c> ZDB-PUB-110524-17
- emx3 (empty spiracles homeobox 3): (ventricular zone increased width) WT + MO2-emx3 + MO3-emx3 + MO4-tp53 ZDB-PUB-090807-11
- atxn7 (ataxin 7): (mislocalised) AB + MO1-atxn7 ZDB-PUB-181118-11
- efnb2a (ephrin B2a): (absent) efnb2a<hu3393/hu3393> ZDB-PUB-151106-5
- dmrta2 (DMRT like family A2): (cellular quality) dmrta2<ha2/ha2> ZDB-PUB-111111-14; (postero-dorsal region cellular quality) dmrta2<ha2/ha2> ZDB-PUB-111111-14; (postero-dorsal region cellular quality) dmrta2<ha2/+> ZDB-PUB-111111-14
- kctd13 (potassium channel tetramerization domain containing 13): (hypoplastic) WT + MO1-kctd13 ZDB-PUB-120522-13
- aplnrb (apelin receptor b): (increased distribution) AB + MO1-aplnrb ZDB-PUB-190622-4; (lateral side mislocalised) AB + MO1-aplnrb ZDB-PUB-190622-4; (determination of left/right asymmetry in nervous system decreased process quality) AB + MO1-aplnrb ZDB-PUB-190622-4
- pank2 (pantothenate kinase 2): (decreased distribution) ia50Tg; vu234Tg + MO1-pank2 ZDB-PUB-151019-5
- rpl24 (ribosomal protein L24): (deformed) AB + MO1-rpl24 ZDB-PUB-061229-22
- hmgb1a (high mobility group box 1a): (decreased size) WT + MO3-hmgb1a ZDB-PUB-110518-55
- spg11 (SPG11 vesicle trafficking associated, spatacsin): (increased amount) WT + MO3-spg11 ZDB-PUB-180628-15
- ap1g2 (adaptor related protein complex 1 subunit gamma 2): (decreased amount) WT + MO1-ap1g2 ZDB-PUB-170405-7
- ap4s1 (adaptor related protein complex 4 subunit sigma 1): (decreased amount) AB + MO2-ap4s1 ZDB-PUB-200403-194
- marchf5 (membrane-associated ring finger (C3HC4) 5): (decreased amount) WT + MO1-marchf5 ZDB-PUB-200108-24
- tp73 (tumor protein p73): (morphology) WT + MO1-tp73 ZDB-PUB-050105-1
- gas2l3 (growth arrest specific 2 like 3): (protruding) AB + MO1-gas2l3 ZDB-PUB-140819-3
- parlb (presenilin associated, rhomboid-like b): (dopaminergic neuron decreased amount) parlb<ot510/ot510> ZDB-PUB-210307-12
- lrrk2 (leucine-rich repeat kinase 2): (cell death increased frequency) lrrk2<tud113/tud113> ZDB-PUB-210914-13; (decreased amount) lrrk2<tud113/tud113> ZDB-PUB-210914-13; (increased amount) lrrk2<tud113/tud113> ZDB-PUB-210914-13
- foxg1a (forkhead box G1a): (ventricular zone decreased amount) foxg1a<sud24/sud24> ZDB-PUB-240222-6; (increased distribution) foxg1a<sud24/+> ZDB-PUB-240222-6; (decreased thickness) foxg1a<sud24/sud24> ZDB-PUB-240222-6; 2 more
- rnf152 (ring finger protein 152): (decreased amount) WT + MO1-rnf152 ZDB-PUB-171226-2
- slc2a2 (solute carrier family 2 member 2): (displaced) AB/TL + MO3-slc2a2 ZDB-PUB-141009-5; (displaced) AB/TL + MO1-slc2a2 ZDB-PUB-141009-5
- osgep (O-sialoglycoprotein endopeptidase): (apoptotic process increased occurrence) osgep<cl600/cl600> ZDB-PUB-170815-7; (decreased size) osgep<cl600/cl600> ZDB-PUB-170815-7; (apoptotic) osgep<cl600/cl600> ZDB-PUB-170815-7; 1 more
- lmo4la (LIM domain only 4-like a): (increased length) WT + MO2-lmo4a + MO3-lmo4a ZDB-PUB-070820-2
- npc2.1 (NPC intracellular cholesterol transporter 2, tandem duplicate 1): (vacuolated) npc2.1<waw302/waw302> (TL) ZDB-PUB-210515-9

Further genes annotated to more specific terms (84):
- abhd11 (abhydrolase domain containing 11)
- agrp (agouti related neuropeptide)
- ankk1 (ankyrin repeat and kinase domain containing 1)
- anos1a (anosmin 1a)
- apc (APC regulator of WNT signaling pathway)
- arxa (aristaless related homeobox a)
- aus
- cacna1c (calcium voltage-gated channel subunit alpha1 C)
- cars2 (cysteinyl-tRNA synthetase 2, mitochondrial)
- cdh2 (cadherin 2, type 1, N-cadherin (neuronal))
- cenpw (centromere protein W)
- cep41 (centrosomal protein 41)
- cnr1 (cannabinoid receptor 1)
- csnk1a1 (casein kinase 1, alpha 1)
- ctnnd2b (catenin delta 2b)
- cybb (cytochrome b-245 beta chain)
- dcc (DCC netrin 1 receptor)
- disc1 (DISC1 scaffold protein)
- dnaaf19 (dynein axonemal assembly factor 19)
- dnaaf6 (dynein axonemal assembly factor 6)
- dpysl2b (dihydropyrimidinase like 2b)
- dpysl3 (dihydropyrimidinase like 3)
- emx1 (empty spiracles homeobox 1)
- esco2 (establishment of sister chromatid cohesion N-acetyltransferase 2)
- fbl (fibrillarin rRNA 2'-O-methyltransferase)
- fgf16 (fibroblast growth factor 16)
- fgfr1a (fibroblast growth factor receptor 1a)
- foxj1b (forkhead box J1b)
- gabra2a (gamma-aminobutyric acid type A receptor subunit alpha2a)
- gbx2 (gastrulation brain homeobox 2)
- gli2a (GLI family zinc finger 2a)
- gmnc (geminin coiled-coil domain containing)
- gnrh3 (gonadotropin-releasing hormone 3)
- hnf1ba (HNF1 homeobox Ba)
- homer2 (homer scaffold protein 2)
- kas
- kif6 (kinesin family member 6)
- kiss2 (kisspeptin 2)
- klc1a (kinesin light chain 1a)
- lamb1a (laminin subunit beta 1a)
- lrrn1 (leucine rich repeat neuronal 1)
- mak16 (MAK16 homolog (S. cerevisiae))
- med13b (mediator complex subunit 13b)
- mfge8a (milk fat globule EGF and factor V/VIII domain containing a)
- neo1a (neogenin 1a)
- neurog1 (neurogenin 1)
- notch1b (notch receptor 1b)
- nr4a2a (nuclear receptor subfamily 4, group A, member 2a)
- nr4a2b (nuclear receptor subfamily 4, group A, member 2b)
- nrcama (neuronal cell adhesion molecule a)
- nrp1a (neuropilin 1a)
- nrp1b (neuropilin 1b)
- ntn1a (netrin 1a)
- ntn1b (netrin 1b)
- pals1a (protein associated with LIN7 1, MAGUK p55 family member a)
- pes1 (pescadillo ribosomal biogenesis factor 1)
- pitpnc1a (phosphatidylinositol transfer protein cytoplasmic 1a)
- pkd2 (polycystic kidney disease 2)
- polr1f (RNA polymerase I subunit F)
- pou5f3 (POU domain, class 5, transcription factor 3)
- ppp1r12a (protein phosphatase 1, regulatory subunit 12A)
- prokr1b (prokineticin receptor 1b)
- robo2 (roundabout, axon guidance receptor, homolog 2 (Drosophila))
- rrp7a (ribosomal RNA processing 7 homolog A)
- sart1 (spliceosome associated factor 1, recruiter of U4/U6.U5 tri-snRNP)
- sfpq (splicing factor proline/glutamine-rich)
- sgsh (N-sulfoglucosamine sulfohydrolase (sulfamidase))
- si:ch211-170a17.1 (si:ch211-170a17.1)
- smo (smoothened, frizzled class receptor)
- st8sia6 (ST8 alpha-N-acetyl-neuraminide alpha-2,8-sialyltransferase 6)
- sv2a (synaptic vesicle glycoprotein 2A)
- tcf12 (transcription factor 12)
- unm_zf628
- unm_zf629
- unm_zf630
- unm_zf631
- unm_zf632
- unm_zf634
- utp11 (UTP11 small subunit processome component)
- vmn2r1 (vomeronasal 2, receptor 1)
- vwc2l (von Willebrand factor C domain containing 2 like)
- wdr11 (WD repeat domain 11)
- wnt5b (wingless-type MMTV integration site family, member 5b)
- wnt8b (wingless-type MMTV integration site family, member 8b)

Identifier: ZFA:0000079
Parent terms: is a anatomical entity; is a multi-tissue structure; part of forebrain
Child terms with annotated genes: optic recess (2); ventral telencephalon (15); olfactory bulb (32); dorsal telencephalon (24); telencephalic white matter (42); telencephalic ventricle (13); telencephalic nucleus (2); dorso-rostral cluster (4)
